Organism: Homo sapiens
Source: KEA3, STRING.bind library
Content: physical partners from STRING

Interacting proteins (22):
- ARRB1 (arrestin beta 1)
- CCM2 (CCM2 scaffold protein)
- DCTN1 (dynactin subunit 1)
- LRRK2 (leucine rich repeat kinase 2)
- MAP2K6 (mitogen-activated protein kinase kinase 6)
- MAP3K3 (mitogen-activated protein kinase kinase kinase 3)
- MAPK1 (mitogen-activated protein kinase 1)
- MAPK11 (mitogen-activated protein kinase 11)
- MAPK12 (mitogen-activated protein kinase 12)
- MAPK13 (mitogen-activated protein kinase 13)
- MAPK14 (mitogen-activated protein kinase 14)
- MAPK15 (mitogen-activated protein kinase 15)
- MAPK3 (mitogen-activated protein kinase 3)
- MAPK4 (mitogen-activated protein kinase 4)
- MAPK6 (mitogen-activated protein kinase 6)
- MAPK7 (mitogen-activated protein kinase 7)
- MYC (MYC proto-oncogene, bHLH transcription factor)
- PLCB2 (phospholipase C beta 2)
- RAC1 (Rac family small GTPase 1)
- RACK1 (receptor for activated C kinase 1)
- TAOK1 (TAO kinase 1)
- TAOK2 (TAO kinase 2)

Kinase: MAP2K3 (mitogen-activated protein kinase kinase 3)
